Organism: Saccharomyces cerevisiae S288C
Source: Gene Ontology annotations
Aspect: molecular function
Evidence codes: IBA biological aspect of ancestor

Genes annotated directly (2):
- MSG5: enables, IBA
- SDP1: enables, IBA

GO term: protein tyrosine/threonine phosphatase activity
Catalysis of the reactions: protein threonine phosphate + H2O = protein threonine + phosphate; and protein tyrosine phosphate + H2O = protein tyrosine + phosphate.
Identifier: GO:0008330
Parent terms: is a phosphoprotein phosphatase activity
